Organism: Homo sapiens
Source: Harmonizome dataset Pathway Commons Protein-Protein Interactions
Set type: interacting protein
Association: protein-protein associations from low-throughput or high-throughput protein-protein interaction data
Measurement: association by data aggregation

Genes (4):
PTPN11, PTPN6, SH2D1A, ZAP70

Gene set: SLAMF6
SLAM family member 6. The protein encoded by this gene is a type I transmembrane protein, belonging to the CD2 subfamily of the immunoglobulin superfamily. This encoded protein is expressed on Natural killer (NK), T, and B lymphocytes. It undergoes tyrosine phosphorylation and associates with the Src homology 2 domain-containing protein (SH2D1A) as well as with SH2 domain-containing phosphatases (SHPs). It functions as a coreceptor in the process of NK cell activation. It can also mediate inhibitory signals in NK cells from X-linked lymphoproliferative patients. Alternative splicing results in multiple transcript variants encoding distinct isoforms.[provided by RefSeq, May 2010] (NCBI Entrez Gene Database, 114836)
Link: http://www.ncbi.nlm.nih.gov/gene/114836
